# regulation of viral entry into host cell

Organism: Mus musculus
Source: miEAA, miRPathDB GO Biological process mature

microRNAs (1):
- mmu-miR-133b-3p
